Gene set: Major facilitator superfamily domain
Species: Homo sapiens
Database: Enrichr library InterPro Domains 2019
Set type: genes whose proteins contain a domain or belong to a family
Resource: https://www.ebi.ac.uk/interpro/

Genes (115):
- FLVCR1 (FLVCR choline and heme transporter 1)
- FLVCR2 (FLVCR choline and putative heme transporter 2)
- MFSD1 (major facilitator superfamily domain containing 1)
- MFSD11 (major facilitator superfamily domain containing 11)
- MFSD12 (major facilitator superfamily domain containing 12)
- MFSD6 (major facilitator superfamily domain containing 6)
- MFSD6L (major facilitator superfamily domain containing 6 like)
- MFSD8 (major facilitator superfamily domain containing 8)
- SLC15A1 (solute carrier family 15 member 1)
- SLC15A2 (solute carrier family 15 member 2)
- SLC15A3 (solute carrier family 15 member 3)
- SLC16A1 (solute carrier family 16 member 1)
- SLC16A10 (solute carrier family 16 member 10)
- SLC16A11 (solute carrier family 16 member 11)
- SLC16A12 (solute carrier family 16 member 12)
- SLC16A13 (solute carrier family 16 member 13)
- SLC16A14 (solute carrier family 16 member 14)
- SLC16A2 (solute carrier family 16 member 2)
- SLC16A3 (solute carrier family 16 member 3)
- SLC16A4 (solute carrier family 16 member 4)
- SLC16A5 (solute carrier family 16 member 5)
- SLC16A6 (solute carrier family 16 member 6)
- SLC16A7 (solute carrier family 16 member 7)
- SLC16A8 (solute carrier family 16 member 8)
- SLC16A9 (solute carrier family 16 member 9)
- SLC17A1 (solute carrier family 17 member 1)
- SLC17A2 (solute carrier family 17 member 2)
- SLC17A3 (solute carrier family 17 member 3)
- SLC17A4 (solute carrier family 17 member 4)
- SLC17A5 (solute carrier family 17 member 5)
- SLC17A6 (solute carrier family 17 member 6)
- SLC17A7 (solute carrier family 17 member 7)
- SLC17A8 (solute carrier family 17 member 8)
- SLC17A9 (solute carrier family 17 member 9)
- SLC18A1 (solute carrier family 18 member A1)
- SLC18A2 (solute carrier family 18 member A2)
- SLC18A3 (solute carrier family 18 member A3)
- SLC18B1 (solute carrier family 18 member B1)
- SLC19A1 (solute carrier family 19 member 1)
- SLC22A1 (solute carrier family 22 member 1)
- SLC22A10 (solute carrier family 22 member 10 (gene/pseudogene))
- SLC22A11 (solute carrier family 22 member 11)
- SLC22A12 (solute carrier family 22 member 12)
- SLC22A13 (solute carrier family 22 member 13)
- SLC22A14 (solute carrier family 22 member 14)
- SLC22A15 (solute carrier family 22 member 15)
- SLC22A16 (solute carrier family 22 member 16)
- SLC22A17 (solute carrier family 22 member 17)
- SLC22A2 (solute carrier family 22 member 2)
- SLC22A20P (solute carrier family 22 member 20, pseudogene)
- SLC22A23 (solute carrier family 22 member 23)
- SLC22A24 (solute carrier family 22 member 24)
- SLC22A25 (solute carrier family 22 member 25)
- SLC22A3 (solute carrier family 22 member 3)
- SLC22A31 (solute carrier family 22 member 31)
- SLC22A4 (solute carrier family 22 member 4)
- SLC22A5 (solute carrier family 22 member 5)
- SLC22A6 (solute carrier family 22 member 6)
- SLC22A7 (solute carrier family 22 member 7)
- SLC22A8 (solute carrier family 22 member 8)
- SLC22A9 (solute carrier family 22 member 9)
- SLC2A1 (solute carrier family 2 member 1)
- SLC2A10 (solute carrier family 2 member 10)
- SLC2A11 (solute carrier family 2 member 11)
- SLC2A12 (solute carrier family 2 member 12)
- SLC2A13 (solute carrier family 2 member 13)
- SLC2A14 (solute carrier family 2 member 14)
- SLC2A2 (solute carrier family 2 member 2)
- SLC2A3 (solute carrier family 2 member 3)
- SLC2A4 (solute carrier family 2 member 4)
- SLC2A5 (solute carrier family 2 member 5)
- SLC2A6 (solute carrier family 2 member 6)
- SLC2A7 (solute carrier family 2 member 7)
- SLC2A8 (solute carrier family 2 member 8)
- SLC2A9 (solute carrier family 2 member 9)
- SLC37A1 (solute carrier family 37 member 1)
- SLC37A2 (solute carrier family 37 member 2)
- SLC37A3 (solute carrier family 37 member 3)
- SLC37A4 (solute carrier family 37 member 4)
- SLC43A1 (solute carrier family 43 member 1)
- SLC43A2 (solute carrier family 43 member 2)
- SLC45A4 (solute carrier family 45 member 4)
- SLC46A1 (solute carrier family 46 member 1)
- SLC46A3 (solute carrier family 46 member 3)
- SLC49A3 (solute carrier family 49 member 3)
- SLC49A4 (solute carrier family 49 member 4)
- SLC60A1 (solute carrier family 60 member 1)
- SLC60A2 (solute carrier family 60 member 2)
- SLC67A1 (solute carrier family 67 member 1)
- SLC67A2 (solute carrier family 67 member 2)
- SLC71A1 (solute carrier family 71 member 1)
- SLC71A2 (solute carrier family 71 member 2)
- SLC71A3P (solute carrier family 71 member 3, pseudogene)
- SLC75A1 (solute carrier family 75 member 1)
- SLCO1A2 (solute carrier organic anion transporter family member 1A2)
- SLCO1B1 (solute carrier organic anion transporter family member 1B1)
- SLCO1B3 (solute carrier organic anion transporter family member 1B3)
- SLCO1B7 (solute carrier organic anion transporter family member 1B7 (putative))
- SLCO1C1 (solute carrier organic anion transporter family member 1C1)
- SLCO2A1 (solute carrier organic anion transporter family member 2A1)
- SLCO2B1 (solute carrier organic anion transporter family member 2B1)
- SLCO3A1 (solute carrier organic anion transporter family member 3A1)
- SLCO4A1 (solute carrier organic anion transporter family member 4A1)
- SLCO4C1 (solute carrier organic anion transporter family member 4C1)
- SLCO5A1 (solute carrier organic anion transporter family member 5A1)
- SLCO6A1 (solute carrier organic anion transporter family member 6A1)
- SPNS1 (SPNS lysolipid transporter 1, lysophospholipid)
- SPNS2 (SPNS lysolipid transporter 2, sphingosine-1-phosphate)
- SPNS3 (SPNS lysolipid transporter 3, sphingosine-1-phosphate (putative))
- SV2A (synaptic vesicle glycoprotein 2A)
- SV2B (synaptic vesicle glycoprotein 2B)
- SV2C (synaptic vesicle glycoprotein 2C)
- SVOP (SV2 related protein)
- SVOPL (SVOP like)
- UNC93A (unc-93 homolog A)
